epididymis hypertrophy
Mus musculus, Mouse Genome Informatics, Mammalian Phenotype annotations of single-gene genotypes

increase in the bulk size of the elongated structure connected to the posterior surface of the testis that transports, stores, and matures spermatozoa between testis and vas deferens due to cell enlargement

Identifier: MP:0014186
Synonyms: epididymal hypertrophy; hypertrophic epididymis
Parent terms: is a enlarged epididymis

Genes whose perturbation gives this phenotype (1):
- Gt(ROSA)26Sor (gene trap ROSA 26, Philippe Soriano): Gt(ROSA)26Sor<tm1.1(Loxl2)Acan>/Gt(ROSA)26Sor<tm1.1(Loxl2)Acan> PMID:25759215
